Organism: Drosophila melanogaster
Source: Gene Ontology annotations
Aspect: biological process
Evidence codes: IDA direct assay; IGI genetic interaction; IMP mutant phenotype

Genes annotated directly (6):
- Nox (NADPH oxidase): involved in, IMP PMID:17561091
- Ir64a (Ionotropic receptor 64a): involved in, IMP PMID:23804096
- Pdfr (Pigment-dispersing factor receptor): involved in, IGI with Itpr, Orai, Stim PMID:24098151
- TrpA1 (Transient receptor potential cation channel A1): involved in, IMP PMID:18548007
- Ir92a (Ionotropic receptor 92a): involved in, IDA PMID:23509267
- Ir8a (Ionotropic receptor 8a): involved in, IMP PMID:23804096

Further genes annotated to more specific terms (1):
Orai

GO term: positive regulation of calcium-mediated signaling
Any process that activates or increases the frequency, rate or extent of calcium-mediated signaling.
Identifier: GO:0050850
Synonyms: positive regulation of calcium-mediated signalling; up regulation of calcium-mediated signaling; up-regulation of calcium-mediated signaling; upregulation of calcium-mediated signaling
Parent terms: is a regulation of calcium-mediated signaling; is a positive regulation of intracellular signal transduction
Regulates: positively regulates calcium-mediated signaling
Child terms with annotated genes: positive regulation of calcineurin-mediated signaling (1)
